Cell type: Acinar cells, Submandibular glands
Species: Mus musculus
Database: singleCellBase
Papers: Genetic and scRNA-seq Analysis Reveals Distinct Cell Populations that Contribute to Salivary Gland Development and Maintenance
Tissue: Submandibular glands

Markers, PMID 30232460 (2):
Aqp5, Bhlha15
